GO term: phagophore assembly site
Species: Candida albicans SC5314
Database: Gene Ontology annotations
Description: Punctate structures proximal to the endoplasmic reticulum which are the sites where the Atg machinery assembles upon autophagy induction.
Identifier: GO:0000407
Synonyms: PAS
Parent terms: is a cellular anatomical structure; part of cytoplasm
Child terms with annotated genes: phagophore assembly site membrane (7)
Aspect: cellular component
Evidence codes: IBA biological aspect of ancestor; IDA direct assay; IEA electronic annotation

Genes annotated directly (4):
- CAALFM_C112150CA (uncharacterized protein): located in, IEA | is active in, IBA
- ATG1 (serine/threonine protein kinase): located in, IDA PMID:37913846 | is active in, IBA
- CAALFM_C402670WA (beclin 1): located in, IEA | is active in, IBA
- CAALFM_C405350WA (uncharacterized protein): located in, IEA

Genes annotated directly: is active in, IBA (11):
ATG9, APG7, VPS34, SNX4, CAALFM_C201310WA, SPO72, ATG13, CAALFM_C403810WA, CAALFM_C302930WA, CAALFM_C100860WA, ATG17

Further genes annotated to more specific terms (5):
- ATG11
- ATG12
- ATG18
- ATG5
- CAALFM_C103330CA (uncharacterized protein)
